pharyngeal pouch 2
Danio rerio, FishEnrichr library Phenotype GeneRIF

Set type: genes linked to the term through PubMed papers that mention both

Genes (10):
alcama, dyrk1b, fgfrl1a, fgfrl1b, fras1, gcm2, itga8, l1camb, rag1, shha
